cyclooxygenase pathway
Macaca mulatta, Gene Ontology annotations

The chemical reactions and pathways by which prostaglandins are formed from arachidonic acid, and in which prostaglandin-endoperoxide synthase (cyclooxygenase) catalyzes the committed step in the conversion of arachidonic acid to the prostaglandin-endoperoxides PGG2 and PGH2.

Identifier: GO:0019371
Parent terms: is a arachidonate metabolic process; part of prostaglandin biosynthetic process
Aspect: biological process
Evidence codes: IBA biological aspect of ancestor; IEA electronic annotation

Genes annotated directly (3):
- CTHRC1 (collagen triple helix repeat containing 1): involved in, IBA
- PTGS1 (prostaglandin-endoperoxide synthase 1): involved in, IBA; IEA
- PTGS2 (prostaglandin-endoperoxide synthase 2): involved in, IBA; IEA

Genes annotated directly: involved in, IEA (6):
PTGES2, PTGES3, PTGDS, PTGES, PRXL2B, PTGIS
